negative regulation of cellular component organization
Drosophila melanogaster, Gene Ontology annotations

Any process that stops, prevents, or reduces the frequency, rate or extent of a process involved in the formation, arrangement of constituent parts, or disassembly of cell structures, including the plasma membrane and any external encapsulating structures such as the cell wall and cell envelope.

Identifier: GO:0051129
Synonyms: down regulation of cell organization; down-regulation of cell organization; downregulation of cell organization
Parent terms: is a negative regulation of cellular process; is a regulation of cellular component organization
Regulates: negatively regulates cellular component organization
Child terms with annotated genes: negative regulation of organelle organization (70); negative regulation of protein-containing complex assembly (21); negative regulation of cell projection organization (26); negative regulation of protein-containing complex disassembly (21); negative regulation of endocytosis (6); negative regulation of synaptic vesicle membrane organization (1); negative regulation of cell junction assembly (46); negative regulation of supramolecular fiber organization (34); negative regulation of extracellular matrix organization (2); negative regulation of adherens junction organization (1); negative regulation of t-circle formation (1); negative regulation of chromatin organization (10); negative regulation of synapse organization (47)
Aspect: biological process
Evidence codes: IEA electronic annotation

Genes annotated directly (2):
- Galphao (G protein alpha subunit o): involved in, IEA
- HDAC6 (Histone deacetylase 6): involved in, IEA

Further genes annotated to more specific terms (160):
14-3-3epsilon 4E-T Abl Adck1 Akt alpha-Spec Apc Apc2 ArfGAP1 ase aux baz bb8 beta-Spec bif Brca2 Bre1 btl Bub1 Bub3 BubR1 CadN Cep135 Cep97 CG15118
CG17816 CG2076 CG30159 CG32066 Chro Cip4 cpa cpb Csk cup Dad dally dar1 dbo Dsp1 Efa6 ena ewg Fak fliI flr Fmr1 fry Fsn GABA-B-R2
Gel gig gish GMF HDAC1 hiw HP1b Hus1-like Itgbn Jasper Kank Kdm3 Kr-h1 LanA Liprin-gamma Lrrk lwr Mad1 mad2 Mekk1 Mgtor Mics1 mim mir-1 mir-124
mir-210 mir-980 Mmp2 Mnat9 Mob2 Mob4 Mps1 mr mv mwh nanos Nf1 nwk obst-A Octbeta1R Paris park Patr-1 Patronin pav pch2 Pink1 PIP4K plu plum
png pros Pten pyd qua Rab39 Rac1 Rae1 raptor Rca1 RhoGAP5A RhoGAP68F RhoGAP92B Rhp rod Rtca Rtel1 S6KL scb sgg shot Sirt6 SkpA snoRNA:U3:9B Snp
spartin spas spict Spindly Spn spoon Src42A Src64B Srpk79D ssh stj Strip Svil Svip Syp tacc Tango9 Tao tap Tbcd TBPH Thor tmod trbl trc
twf Ubc6 Ube3a unc-104 Vhl WASp Ythdf Z600 Zw10 Zwilch
